Hyperaldosteronism
Homo sapiens, Harmonizome dataset CTD Gene-Disease Associations

An adrenal gland hyperfunction disease that results in the overproduction of aldosterone by the adrenal glands. (Human Disease Ontology, DOID_446)

Link: http://ctdbase.org/detail.go?type=disease&acc=MESH:D006929
Set type: disease
Association: gene-disease associations by manual literature curation
Measurement: association by literature curation

Genes (18):
CYP11B1 CYP11B2 ATP1A1 CACNA1D ATP2B3 REN AQP2 CYBB NPPB SGK1 SERPINE1 ACE AGT NPPA GAS6 AGTR1 IL10 MYH7
